positive regulation of stem cell proliferation
Mus musculus, Gene Ontology annotations

Any process that activates or increases the frequency, rate or extent of stem cell proliferation.

Identifier: GO:2000648
Parent terms: is a positive regulation of cell population proliferation; is a regulation of stem cell proliferation
Regulates: positively regulates stem cell proliferation
Child terms with annotated genes: positive regulation of hematopoietic stem cell proliferation (7); positive regulation of mesenchymal stem cell proliferation (8)
Aspect: biological process
Evidence codes: IDA direct assay; IEA electronic annotation; IMP mutant phenotype; ISO sequence orthology; ISS sequence or structural similarity

Genes annotated directly (20):
- Dppa2 (developmental pluripotency associated 2): acts upstream of or within, IMP PMID:19846433
- Epcam (epithelial cell adhesion molecule): involved in, IEA; ISO
- Gja1 (gap junction protein, alpha 1): involved in, IEA; ISO
- Hdac5 (histone deacetylase 5): involved in, IMP PMID:20123967
- Hmga2 (high mobility group AT-hook 2): acts upstream of or within, IMP (positively regulates stem cell proliferation) PMID:18957199 | involved in, ISS; ISO
- Hnrnpu (heterogeneous nuclear ribonucleoprotein U): involved in, IMP PMID:20833368
- Kdm1a (lysine (K)-specific demethylase 1A): involved in, IMP PMID:20123967
- Mir205 (microRNA 205): acts upstream of or within, IMP (positively regulates stem cell proliferation) PMID:23974039
- Mir320 (microRNA 320): acts upstream of or within, IDA PMID:22925886 | involved in, IEA
- Mir702 (microRNA 702): acts upstream of or within, IDA PMID:22925886 | involved in, IEA
- Nfya (nuclear transcription factor-Y alpha): acts upstream of or within, IDA (positively regulates stem cell proliferation) PMID:22969033
- Ngf (nerve growth factor): involved in, ISO
- Nr2e1 (nuclear receptor subfamily 2, group E, member 1): involved in, IMP PMID:20123967
- Ptprc (protein tyrosine phosphatase receptor type C): involved in, IEA; ISO
- Setd1a (SET domain containing 1A): acts upstream of or within, IMP (occurs in embryonic stem cell; positively regulates stem cell proliferation) PMID:24550110
- Sirt6 (sirtuin 6): involved in, IMP PMID:16439206
- Sox11 (SRY (sex determining region Y)-box 11): involved in, ISS; IEA; ISO
- Taf4b (TATA-box binding protein associated factor 4b): involved in, IMP PMID:23350932
- Tbx3 (T-box 3): acts upstream of or within, IMP (positively regulates stem cell proliferation) PMID:18356246
- Tert (telomerase reverse transcriptase): involved in, IMP (occurs in stem cell of epidermis) PMID:16037417; IMP (occurs in stem cell of epidermis) PMID:16107853

Complexes and other annotated entities (1):
- Telomerase catalytic core complex: involved in, IMP (occurs in stem cell of epidermis) PMID:16037417

Further genes annotated to more specific terms (15):
Atxn1l, Bmp4, Ccne1, Cxcl1, Fermt2, Kat7, Kitl, Ltbp3, N4bp2l2, Pdcd2, Prnp, Tgfb1, Tgfbr1, Thpo, Vegfc
